Organism: Homo sapiens
Source: GenCC gene-disease validity submissions

Genes (1):
- WRAP53 (WD repeat containing antisense to TP53): moderate (autosomal recessive, Ambry Genetics); strong (autosomal recessive, Labcorp Genetics (formerly Invitae)) PMID:20552426 PMID:21205863; strong (autosomal recessive, G2P) PMID:21205863 PMID:29514627; strong (autosomal recessive, PanelApp Australia) PMID:21205863 PMID:29514627; 1 more

Disease: dyskeratosis congenita, autosomal recessive 3
Identifier: MONDO:0013520
